Organism: Homo sapiens
Source: miEAA, Cellular miRNAome Highly expressed mature

microRNAs (11):
hsa-let-7a-5p hsa-let-7f-5p hsa-let-7i-5p hsa-miR-100-5p hsa-miR-10a-5p hsa-miR-143-3p hsa-miR-151a-3p hsa-miR-21-5p hsa-miR-22-3p hsa-miR-26a-5p hsa-miR-27a-3p

microRNA set: Highly expressed in Smooth muscle cell
